Organism: Homo sapiens
Source: Harmonizome dataset Pathway Commons Protein-Protein Interactions
Set type: interacting protein
Association: protein-protein associations from low-throughput or high-throughput protein-protein interaction data
Measurement: association by data aggregation

Genes (15):
AIFM1, DNAJA1, DNAJA2, DNAJA4, FEN1, HSPA4, MLLT11, PRPS1, RADX, STUB1, TIMM50, TUBA1A, TUBB4A, TUBB6, UBC

Gene list: ENDOG
endonuclease G. The protein encoded by this gene is a nuclear encoded endonuclease that is localized in the mitochondrion. The encoded protein is widely distributed among animals and cleaves DNA at GC tracts. This protein is capable of generating the RNA primers required by DNA polymerase gamma to initiate replication of mitochondrial DNA. [provided by RefSeq, Jul 2008] (NCBI Entrez Gene Database, 2021)
Link: http://www.ncbi.nlm.nih.gov/gene/2021
